# GGA codon-amino acid adaptor activity

Organism: Nakaseomyces glabratus CBS 138
Source: Gene Ontology annotations
Aspect: molecular function
Evidence codes: ISM sequence model; ISO sequence orthology

A triplet codon-amino acid adaptor activity that recognizes a GGA codon.

Genes annotated directly (3):
- tG(UCC)1 (tRNA-Gly): enables, ISM PMID:9023104
- tG(UCC)2 (tRNA-Gly): enables, ISM PMID:9023104
- tG(UCC)3mt: enables, ISM PMID:9023104; ISO PMID:12527359

Identifier: GO:0033463
Parent terms: is a triplet codon-amino acid adaptor activity
